GOBP_RESPONSE_TO_ALKALOID
Mus musculus, MSigDB 2026.2.Mm, GO biological process

response to alkaloid

Exact source: GO:0043279

Members (122):
- Fancb (Fanconi anemia, complementation group B)
- Ryr1 (ryanodine receptor 1, skeletal muscle)
- Cnr1 (cannabinoid receptor 1)
- Prkcg (protein kinase C, gamma)
- Oprm1 (opioid receptor, mu 1)
- Prkaa2 (protein kinase, AMP-activated, alpha 2 catalytic subunit)
- mt-Nd6 (NADH dehydrogenase 6, mitochondrial)
- Smpd1 (sphingomyelin phosphodiesterase 1, acid lysosomal)
- St8sia2 (ST8 alpha-N-acetyl-neuraminide alpha-2,8-sialyltransferase 2)
- Gprin3 (GPRIN family member 3)
- Gstm7 (glutathione S-transferase, mu 7)
- Trpa1 (transient receptor potential cation channel, subfamily A, member 1)
- Cad (carbamoyl-phosphate synthetase 2, aspartate transcarbamylase, and dihydroorotase)
- Ppp1r9b (protein phosphatase 1, regulatory subunit 9B)
- Mecp2 (methyl CpG binding protein 2)
- Bcl2l1 (BCL2-like 1)
- Ptch1 (patched 1)
- Sox17 (SRY (sex determining region Y)-box 17)
- Slc1a3 (solute carrier family 1 (glial high affinity glutamate transporter), member 3)
- Cpe (carboxypeptidase E)
- Oprl1 (opioid receptor-like 1)
- Crebbp (CREB binding protein)
- Hspd1 (heat shock protein 1 (chaperonin))
- Irs1 (insulin receptor substrate 1)
- Casp6 (caspase 6)
- Oprk1 (opioid receptor, kappa 1)
- Fosb (Fos B proto-oncogene, AP-1 transcription factor subunit)
- Uqcrc1 (ubiquinol-cytochrome c reductase core protein 1)
- Dnmt3a (DNA methyltransferase 3A)
- Prss2 (serine protease 2)
- Nos1 (nitric oxide synthase 1, neuronal)
- Dhx15 (DEAH-box helicase 15)
- Parp1 (poly (ADP-ribose) polymerase family, member 1)
- Recql5 (RecQ protein-like 5)
- Htr2a (5-hydroxytryptamine (serotonin) receptor 2A)
- Pnoc (prepronociceptin)
- Hsp90aa1 (heat shock protein 90, alpha (cytosolic), class A member 1)
- Adcy8 (adenylate cyclase 8)
- Slc1a1 (solute carrier family 1 (neuronal/epithelial high affinity glutamate transporter, system Xag), member 1)
- Dlg4 (discs large MAGUK scaffold protein 4)
- Spidr (scaffolding protein involved in DNA repair)
- Casp7 (caspase 7)
- Pgr (progesterone receptor)
- Mtor (mechanistic target of rapamycin kinase)
- Adra2a (adrenergic receptor, alpha 2a)
- Myc (Myc proto-oncogene, bHLH transcription factor)
- Htr1b (5-hydroxytryptamine (serotonin) receptor 1B)
- Drd1 (dopamine receptor D1)
- Ryr2 (ryanodine receptor 2, cardiac)
- Fadd (Fas associated via death domain)
- Homer2 (homer scaffolding protein 2)
- Tmem38b (transmembrane protein 38B)
- Xlr4a (X-linked lymphocyte-regulated 4A)
- Blm (Bloom syndrome, RecQ like helicase)
- Adgrl3 (adhesion G protein-coupled receptor L3)
- Snca (synuclein, alpha)
- Fkbp1a (FK506 binding protein 1a)
- Fyn (Fyn proto-oncogene, Src family tyrosine kinase)
- Adora2a (adenosine A2a receptor)
- Hdac5 (histone deacetylase 5)
- Rad51 (RAD51 recombinase)
- Ehmt2 (euchromatic histone lysine N-methyltransferase 2)
- Bdnf (brain derived neurotrophic factor)
- Drd4 (dopamine receptor D4)
- Adra1b (adrenergic receptor, alpha 1b)
- Bche (butyrylcholinesterase)
- Mdm2 (MDM2 proto-oncogene)
- Chrnb2 (cholinergic receptor nicotinic beta 2 subunit)
- Prkaa1 (protein kinase, AMP-activated, alpha 1 catalytic subunit)
- Pdx1 (pancreatic and duodenal homeobox 1)
- Abat (4-aminobutyrate aminotransferase)
- Gabrb3 (GABRB3, gamma-aminobutyric acid type A receptor subunit beta 3)
- Xlr4b (X-linked lymphocyte-regulated 4B)
- Drd2 (dopamine receptor D2)
- Ncam1 (neural cell adhesion molecule 1)
- Prkce (protein kinase C, epsilon)
- Trpv1 (transient receptor potential cation channel, subfamily V, member 1)
- Hdac1 (histone deacetylase 1)
- Tacr3 (tachykinin receptor 3)
- Hes1 (hes family bHLH transcription factor 1)
- Ppp2r2a (protein phosphatase 2, regulatory subunit B, alpha)
- Creb1 (cAMP responsive element binding protein 1)
- Grm2 (glutamate receptor, metabotropic 2)
- Ryr3 (ryanodine receptor 3)
- Smad3 (SMAD family member 3)
- Ppp1r1b (protein phosphatase 1, regulatory inhibitor subunit 1B)
- Drd3 (dopamine receptor D3)
- Tgm2 (transglutaminase 2, C polypeptide)
- Npy1r (neuropeptide Y receptor Y1)
- Oxt (oxytocin)
- Pitx3 (paired-like homeodomain transcription factor 3)
- Setd2 (SET domain containing 2)
- Ccna2 (cyclin A2)
- Cpt1a (carnitine palmitoyltransferase 1a, liver)
- Crh (corticotropin releasing hormone)
- Casp3 (caspase 3)
- Selenon (selenoprotein N)
- Drd5 (dopamine receptor D5)
- Star (steroidogenic acute regulatory protein)
- Nedd8 (neural precursor cell expressed, developmentally down-regulated gene 8)
- Slc1a2 (solute carrier family 1 (glial high affinity glutamate transporter), member 2)
- En1 (engrailed 1)
- Mapre3 (microtubule-associated protein, RP/EB family, member 3)
- Casq2 (calsequestrin 2)
- Gria1 (glutamate receptor, ionotropic, AMPA1 (alpha 1))
- Tmem38a (transmembrane protein 38A)
- Gnal (guanine nucleotide binding protein, alpha stimulating, olfactory type)
- Cdk5 (cyclin dependent kinase 5)
- Hnmt (histamine N-methyltransferase)
- Slc8a1 (solute carrier family 8 (sodium/calcium exchanger), member 1)
- Crhr1 (corticotropin releasing hormone receptor 1)
- Grin1 (glutamate receptor, ionotropic, NMDA1 (zeta 1))
- Sdk1 (sidekick cell adhesion molecule 1)
- Cacna1s (calcium channel, voltage-dependent, L type, alpha 1S subunit)
- Cacng4 (calcium channel, voltage-dependent, gamma subunit 4)
- Crhbp (corticotropin releasing hormone binding protein)
- Comt (catechol-O-methyltransferase)
- Homer1 (homer scaffolding protein 1)
- Slc6a4 (solute carrier family 6 (neurotransmitter transporter, serotonin), member 4)
- Slc6a3 (solute carrier family 6 (neurotransmitter transporter, dopamine), member 3)
- Ppp5c (protein phosphatase 5, catalytic subunit)
- Cartpt (CART prepropeptide)
